regulation of intracellular lipid transport
Sus scrofa, Gene Ontology annotations

Any process that modulates the frequency, rate or extent of the directed movement of lipids within cells.

Identifier: GO:0032377
Parent terms: is a regulation of lipid transport; is a regulation of intracellular transport
Regulates: regulates intracellular lipid transport
Child terms with annotated genes: negative regulation of intracellular lipid transport (1); positive regulation of intracellular lipid transport (3); regulation of intracellular sterol transport (7)
Aspect: biological process
Evidence codes: IBA biological aspect of ancestor; IEA electronic annotation

Genes annotated directly (1):
- TMEM97 (transmembrane protein 97): involved in, IBA; IEA

Further genes annotated to more specific terms (7):
- LDLRAP1 (low density lipoprotein receptor adaptor protein 1)
- ABCA12 (ATP binding cassette subfamily A member 12)
- ARV1 (ARV1 homolog, fatty acid homeostasis modulator)
- NUS1 (NUS1 dehydrodolichyl diphosphate synthase subunit)
- PCSK9 (proprotein convertase subtilisin/kexin type 9)
- ABCA2 (ATP binding cassette subfamily A member 2)
- PPARG (peroxisome proliferator activated receptor gamma)
